THAP10 (THAP domain containing 10)
Homo sapiens, ChEA3 tissue library, endocrine glands

Content: genes co-expressed with the factor in samples of this tissue

Co-expressed genes (300):
FNDC8, RP11-810P12.1, RP11-111F5.2, CH17-53B9.2, USP41P, RP11-428J1.2, GUCA1A, HNRNPKP1, ATP5MC1P8, PRAMEF14, CAP1P2, SCDP1, WBP1LP2, NBPF13P, TRGV8, USP17L18, KHSRPP1, CLCN1, SLC25A6P3, AC073135.4, PPIAP19, ALG1L13P, RPL29P30, RP11-153M7.1, UNC119,
MCHR1, PPIAL4F, OR6C74, FUCA1P1, CTC-559E9.12, MARK2P9, RP11-529J17.3, NEFHP1, GPR179, KHDC1L, SMAP1, UBQLNL, IRX4, C18orf63, AGXT2, IGKV1OR9-2, SBK2, PASD1, GJA8, OR1N1, NHERF4, RP11-496I2.4, NKX6-3, LCN1, AC064853.3,
RPL5P31, RPL7AP25, CTB-167G5.3, RP11-167N4.5, MED15P3, IL17REL, AC090505.5, TUBA3GP, OR4C49P, RP11-583F24.5, PRAMENP, RP13-539F13.2, DNM1P24, OR4F6, AC009947.5, MMD2, ARL5AP2, ACOD1, CTD-3187F8.7, RAC1P6, DPPA3P1, RPL26P3, IKBKG, OR7H2P, RP11-349A22.2,
CPNE6, RP11-697E2.9, RP11-142I2.1, RPL17P45, HMGN2P16, AC007204.3, AC011513.3, GOT2P5, SYCE3, CYCSP53, DNM1P50, FAM166AP7, TMEM225, NEUROD6, MTCO3P20, IGLVIV-64, CH17-164J11.1, SUMO2P2, ZDHHC20P1, MED15P5, CYP26C1, OR5BC1P, CTD-2008P7.7, RP11-341B24.3, POU4F2,
OR5M2P, AC066692.3, AMYP1, BYSL, RP11-427G18.1, CLUHP8, HNRNPA1P19, EN1, RP11-430K21.2, IGLV3-12, IGHV3-75, ICE2P2, RP11-615I2.3, OR6C66P, RP4-614C10.4, RPS23P2, HNRNPA1P60, LCN8, NFU1P1, KRT18P45, AP000403.3, KRTAP5-3, CTB-31N19.2, RP11-424E7.6, OR7E8P,
B3GAT3P1, RP11-260A9.1, RP11-640M9.4, OR13C1P, OR5H15, LRRC74A, FAM170A, PRAMEF13, C8A, RP11-78E6.1, RP11-402P6.13, PRICKLE3, OR7E110P, DNM1P32, RP11-479F13.1, OR10J1, EQTN, IGLL1, NOBOX, GAPDHP47, RPS26P43, HPX, RP11-119H12.3, AC004893.10, ALG1L6P,
NPM1P11, MIPEPP2, DMRTC1, BTNL3, ARL6IP1P1, C5orf58, OR1H1P, TMEM187, OR52Y1P, RP11-321E2.8, RP11-321E2.9, RP11-536C10.20, OR4A6P, RP11-545G3.2, RP11-321E2.7, RP5-1119A7.11, OR51A1P, AC144838.2, RP11-515C16.1, MTCO2P20, USP17L3, TREML3P, IGKV1D-33, IGLV4-3, PDZD9,
AL121578.7, UBE2L4, IGKV1OR2-1, VSIG10L, FAM86LP, ZSWIM3, SCN5A, COX6CP16, DNAAF3, OR10J3, RP11-686G8.1, FADS2B, WIZP1, RP11-551L14.7, RP11-1099M24.8, SAMM50P1, RP11-401E5.2, ADAMTS8, RP13-254B10.1, CCNB2P1, RP11-14J16.1, MRGPRX3, TBC1D3P3, DUX4L18, CT476828.20,
RP11-33A14.3, C9orf50, EMC8, MYO5BP1, SPHKAP, APOC4-APOC2, RPL36AP45, USP17L15, BEND4, RP11-388M20.7, USP17L1, SLC4A1APP1, THAP12P4, TDP1, CREB3L3, KCNH1, STX1A, CTD-2266L18.1, FAM197Y7, KCNK16, HMGB3P21, CHRNB2, RP11-411B10.4, IGKV1OR10-1, CCL4L2,
USP17L17, IGLL3P, ATPAF2, PROKR1, CPNE9, GPRC5D, ABC13-47488600E17.1, RPL10P14, CNTN2, PCDHGA4, HNRNPA1P57, PMS2P6, TMEM39B, SPDYE7P, OR13D3P, CABLES2, AANAT, PHB1P20, ABHD14A-ACY1, XXBAC-BPG248L24.12, NUTM2F, SPATA31F3, RPL6P12, RP11-17M15.2, NODAL,
KRT17P5, KCNJ18, TOB2P1, NBEAP3, NEURL2, CLPTM1, BNIP1, OLIG3, RP11-490K7.4, TSPAN15, RXFP3, KCTD13, DUX4L26, WDCP, RP11-411B10.5, ELOCP31, TMEM132C, RP11-154P18.2, CDC27P1, PNLDC1, CCL25, DPPA3P2, RUFY4, OR13D1, RASSF10,
CTAGE11P, MICOS10P3, DMRTA2, HLA-DRB6, RP11-295P22.2, RNF113A, TECTB, KLK8, XXBAC-BPG111L9.8, AC130360.7, KRT73, GOLGA6A, SRMP2, RP11-727A23.1, FAM197Y8, GRK6P1, COPS3, PRDX4, RPSAP12, DNAH8, YAP1P1, EDC3, LLNLR-304A6.2, FAM197Y3, SPSB2
